# loose skin

Organism: Mus musculus
Source: Mouse Genome Informatics, Mammalian Phenotype annotations of single-gene genotypes

condition in which the skin hangs in folds

Genes whose perturbation gives this phenotype (17):
- Atox1 (antioxidant 1 copper chaperone): Atox1<Gt(IRESBetageo)3Pgr>/Atox1<Gt(IRESBetageo)3Pgr> PMID:11391006
- Cacna1s (calcium channel, voltage-dependent, L type, alpha 1S subunit): Cacna1s<mdg>/Cacna1s<mdg> PMID:14300095
- Dcn (decorin): Dcn<tm1Ioz>/Dcn<tm1Ioz> PMID:9024701
- Dpt (dermatopontin): Dpt<tm1Hsh>/Dpt<tm1Hsh> PMID:12230512
- Efemp1 (epidermal growth factor-containing fibulin-like extracellular matrix protein 1): Efemp1<tm2Lmar>/Efemp1<tm2Lmar> PMID:17872905
- Efemp2 (epidermal growth factor-containing fibulin-like extracellular matrix protein 2): Efemp2<tm1.1Chu>/Efemp2<tm1.1Chu> PMID:26178373
- Fbln5 (fibulin 5): Fbln5<tm1Eno>/Fbln5<tm1Eno> PMID:11805834; Fbln5<tm1Krc>/Fbln5<tm1Krc> PMID:11805835
- Hap1 (huntingtin-associated protein 1): Hap1<tm1Hay>/Hap1<tm1Hay> PMID:11971876
- Hr (Hr, lysine demethylase and nuclear receptor corepressor): Hr<rhsl>/Hr<rhsl> PMID:15955095; Hr<m1Enu>/Hr<m1Enu> PMID:16455232; Hr<m1Btlr>/Hr<m1Btlr>
- Jup (junction plakoglobin): Jup<tm1.1Chen>/Jup<tm1.1Chen> PMID:25705887
- Loxl1 (lysyl oxidase-like 1): Loxl1<tm1Tili>/Loxl1<tm1Tili> PMID:14745449
- Lum (lumican): Lum<tm1Chak>/Lum<tm1Chak> PMID:9606218
- Mmp14 (matrix metallopeptidase 14 (membrane-inserted)): Mmp14<tm1Ktry>/Mmp14<tm1Ktry> PMID:10737763
- Ppib (peptidylprolyl isomerase B): Ppib<tm1.1Rjb>/Ppib<tm1.1Rjb> PMID:19997487
- Psen1 (presenilin 1): Psen1<tm1Shn>/Psen1<tm1Shn> PMID:9160754
- Sagg (saggy): Sagg/Sagg<+> PMID:10932191
- Tcf15 (transcription factor 15): Tcf15<tm1Eno>/Tcf15<tm1Eno> PMID:8955271

Identifier: MP:0005421
Synonyms: cutis laxa
Parent terms: is a abnormal skin appearance
